Lymphoma_Sorich08_50genes
Homo sapiens, GeneSigDB

Table S3. The Top 50 Probe Sets Associated with WBC?Day3

Tissue: Lymphoma
Study organism: Human
Platform: affy_U133A
Source paper: PMID 18416598, TableS31

Genes (50):
CENPF, HLA-E, ARHGAP25, GINS2, MZT2A, CENPA, BUB1B, HMGB2, RP13-672B3.2, STAT3, CTPS1, ZFP36, TYMS, RNASEH2A, SMARCA2, KLF2, ASPM, CDC20, CENPM, HLA-G, ST6GAL1, FANCI, BCL3, CD37, SLC2A3,
RGS1, HLA-C, CKS2, ITGAM, RRM1, PDSS1, RIGI, TPP1, FCMR, BUB1, ZWINT, MKI67, HMMR, GMNN, FEN1, SMC4, TACC1, RCC1, RAB29, ABCB1, RPA3, H2AX, ASF1B, SEL1L, POLD3
